microRNA set: GABARAPL1
Species: Homo sapiens
Database: miEAA, NPInter mature

microRNAs (134):
hsa-miR-3119 hsa-miR-518e-3p hsa-miR-1248 hsa-miR-657 hsa-miR-141-3p hsa-miR-3138 hsa-miR-107 hsa-miR-888-3p hsa-miR-182-3p hsa-miR-374b-3p hsa-miR-203a-3p hsa-miR-655-3p hsa-miR-595 hsa-miR-3186-3p hsa-miR-4270 hsa-miR-3121-3p hsa-miR-4293 hsa-miR-4326 hsa-miR-3132 hsa-miR-98-5p hsa-miR-582-3p hsa-miR-629-3p hsa-miR-330-3p hsa-miR-1183 hsa-miR-1914-3p
hsa-miR-576-3p hsa-miR-2278 hsa-miR-219a-1-3p hsa-miR-4313 hsa-miR-4295 hsa-miR-103a-2-5p hsa-miR-1912-3p hsa-miR-15b-3p hsa-miR-764 hsa-miR-195-3p hsa-miR-30c-2-3p hsa-miR-301a-3p hsa-miR-155-3p hsa-miR-196b-3p hsa-miR-454-3p hsa-miR-16-1-3p hsa-miR-362-5p hsa-miR-362-3p hsa-miR-378a-3p hsa-miR-2052 hsa-miR-193b-3p hsa-miR-130b-3p hsa-miR-145-3p hsa-miR-1207-3p hsa-miR-4275
hsa-miR-1825 hsa-miR-186-3p hsa-miR-214-3p hsa-miR-4286 hsa-miR-654-3p hsa-miR-1179 hsa-miR-3149 hsa-miR-4253 hsa-miR-22-3p hsa-miR-297 hsa-miR-3133 hsa-miR-433-3p hsa-miR-4269 hsa-miR-548p hsa-miR-876-3p hsa-miR-19a-3p hsa-miR-548b-3p hsa-miR-133b hsa-miR-3173-3p hsa-miR-1322 hsa-miR-143-3p hsa-miR-30c-1-3p hsa-miR-3187-3p hsa-miR-1260a hsa-miR-551a
hsa-miR-96-3p hsa-miR-19b-1-5p hsa-miR-4292 hsa-miR-545-3p hsa-miR-194-3p hsa-miR-2116-3p hsa-miR-497-3p hsa-miR-30b-3p hsa-miR-4311 hsa-miR-133a-3p hsa-miR-608 hsa-miR-3140-3p hsa-miR-6088 hsa-miR-1279 hsa-miR-1193 hsa-miR-15a-3p hsa-miR-532-3p hsa-miR-1272 hsa-miR-2355-5p hsa-miR-216b-5p hsa-miR-3165 hsa-miR-6838-5p hsa-miR-301b-3p hsa-miR-551b-5p hsa-miR-5195-3p
hsa-miR-668-3p hsa-miR-425-3p hsa-miR-2115-3p hsa-miR-1236-3p hsa-miR-485-3p hsa-miR-105-3p hsa-miR-198 hsa-miR-130a-3p hsa-miR-593-3p hsa-miR-3154 hsa-miR-376a-5p hsa-miR-942-5p hsa-miR-1293 hsa-miR-623 hsa-miR-193a-3p hsa-miR-4770 hsa-miR-588 hsa-miR-423-5p hsa-miR-17-3p hsa-miR-1260b hsa-miR-340-3p hsa-miR-646 hsa-miR-1276 hsa-miR-329-3p hsa-miR-147a
hsa-miR-539-5p hsa-miR-548s hsa-miR-4320 hsa-miR-335-3p hsa-miR-505-3p hsa-miR-149-3p hsa-miR-4268 hsa-miR-424-3p hsa-miR-33a-3p
